Cell type: Early embryo, germline, and rectum, Embryos
Species: Caenorhabditis elegans
Database: singleCellBase
Papers: C. elegansA lineage-resolved molecular atlas of embryogenesis at single-cell resolution
Tissue: Embryos

Markers, PMID 31488706 (3):
glh-1, nos-1, pgl-1
